# endoplasmic reticulum calcium ion homeostasis

Organism: Candida parapsilosis CDC317
Source: Gene Ontology annotations
Aspect: biological process
Evidence codes: IEA electronic annotation

Any process involved in the maintenance of an internal steady state of calcium ions within the endoplasmic reticulum of a cell or between the endoplasmic reticulum and its surroundings.

Genes annotated directly (1):
- CPAR2_406660 (uncharacterized protein): acts upstream of or within, IEA

Identifier: GO:0032469
Synonyms: calcium ion homeostasis in endoplasmic reticulum; calcium ion homeostasis in ER; endoplasmic reticulum calcium ion concentration regulation; ER calcium ion concentration regulation; ER calcium ion homeostasis; regulation of calcium ion concentration in endoplasmic reticulum
Parent terms: is a intracellular calcium ion homeostasis
